# negative regulation of ERBB4 signaling pathway (GO:0120154)

Organism: Mus musculus
Source: miEAA, GO Annotations indirect mature

microRNAs (5):
- mmu-miR-16-5p
- mmu-miR-181a-5p
- mmu-miR-7b-5p
- mmu-miR-126a-5p
- mmu-miR-15a-5p
